# HuO9

Organism: Homo sapiens
Source: Enrichr library DepMap CRISPR GeneDependency CellLines 2023
Set type: genes whose CRISPR knockout reduces the fitness of a cancer cell line
Resource: https://depmap.org/

Genes (315):
KIAA1143, ADRM1, EMC4, MANF, H1-10, DKK1, INTS13, RTL5, USE1, OGA, STRC, ARHGEF5, ITGAV, SSX3, TUSC2, CD276, SHLD2, C12orf56, WAC, SLC10A7, RSAD1, NSMCE4A, LYPD3, SLIRP, SEC23A,
WWTR1, HOXD9, RAB11A, SURF4, GJA3, TSPYL5, MT1X, DNAH2, UBR5, PRDM10, NSMCE1, SSBP3, NWD1, SLF2, MDM2, FBXO43, CEBPB, TRIM47, LENG1, TMEM41B, RMND5A, IRS1, STXBP3, SDHAF1, FBXO47,
TCFL5, MID2, INTS14, HEXIM1, AHCYL1, MYL4, ASCC3, JMJD6, LCE3A, SAR1A, VPS54, EPOP, MED7, ARHGAP11A, BMAL1, PACSIN3, SNRNP48, RBM10, CCDC43, RANBP1, CHST8, KRT31, CENPX, DEFB129, GOLGA8R,
PDZD4, NAF1, KCTD10, ANAPC13, COMTD1, TOX4, KIF18B, SLC6A9, RHOF, SAP130, CIT, PTK6, TXNDC17, GOLGA6L6, FANCM, ZNF486, PDCL, PPIH, ZNF593, CHTF18, AMY2A, RUNX2, PRRC2A, UFM1, NPEPPS,
ANKRD52, SPNS1, ZFC3H1, BMPR1A, TSEN34, FANCF, CBFB, STK3, CHTF8, MT1G, DNAJA1, TAF1D, CTNNB1, PSRC1, SCG5, BRAT1, SPTSSA, FAAP24, SOWAHC, UBA5, GPATCH1, MARCHF5, UBE2Z, LSM12, TIPRL,
TANK, POLE4, TRIP13, CDK5RAP3, BIRC6, SUZ12, METTL25, SLC25A24, RNF207, OR7G2, TMEM167A, KRTAP4-5, MSH3, UNC50, SDF2L1, TACC3, LIN9, SVBP, MT2A, CLDN19, BAP1, COG6, DSCC1, WARS2, NUTM2A,
WDR26, UBE4B, LSM14A, COG2, KHDC4, WRN, UNG, MAPRE1, SERINC4, PRKRIP1, PPP1R3E, MEAF6, AGAP9, TGFB1, DHRS4, EIF4EBP1, ZACN, PDGFRA, INTS15, HOXC11, NFRKB, ZNHIT1, ARL4D, MXRA7, SRRM2,
EEFSEC, CFDP1, SLC38A2, LAMTOR4, XTBD1, GLRX3, ALG10B, ABHD11, ZNG1A, SRSF4, SP1, SPCS1, H2AC25, STARD7, COG4, MCTP1, POLE3, CBLN2, NEMF, SINHCAF, SNX18, PHF12, TBL1XR1, NXT1, PTMS,
LAGE3, PRPF39, CEP131, LUC7L2, RCN2, BCL9, MICOS10, PIK3CA, NISCH, DHX35, TMT1A, PITRM1, H3C11, TERF2IP, PRKAR2A, APH1A, SPAG4, NFATC2IP, TRIM9, QSOX1, E2F1, ZFP36L2, CNOT9, SCNM1, NFYA,
VOPP1, LTB4R, PLEKHF2, HOXB5, HYAL2, RPL22L1, BET1, MIA3, SP7, E2F3, SMIM3, DNAJB11, OR4K1, XCL2, PSPC1, MED19, APOOL, EPC1, AP1G2, SEC62, UBA6, HCFC1R1, STAG1, FGFBP3, PPM1N,
DPM3, PDCD6, LENG8, RBM27, CKS2, INTS10, PSMD9, OR1D5, NACA2, ZNF688, OR2L3, MAEA, TOR2A, ZRANB2, TAF6L, SMIM7, GBP4, WDR73, TAF5L, TAF4, SIVA1, ATG4D, COIL, RABIF, VDAC2,
GOLGA6B, SYDE2, ASCL5, SLC2A1, GPX8, NAA30, TADA2A, HOXD13, NFKBIE, THBD, EIF4E2, EDC4, SLC25A28, ZZZ3, ZBTB7A, ZDHHC11, GGN, STX4, RILP, ATP5MG, MED10, SATB2, RELA, PEX1, DUSP8,
SOX15, SLC35D2, MT1HL1, PSTK, BCDIN3D, PDCD6IP, NME2, FOXO3B, EML6, BAZ1A, ATP23, NCKAP5L, SERF2, L3MBTL1, CSH2
